Organism: Homo sapiens
Source: ChEA3 tissue library, breast
Content: genes co-expressed with the factor in samples of this tissue

Co-expressed genes (300):
IPO5P1, GDAP2, RP11-762H8.2, ZNF101, ZNF669, PCBD2, ZNF382, MEIOC, ZNF724, TYW5, ZNF665, ZNF549, MTND1P10, SLC51A, CTD-2651B20.4, ZNF850, TSEN2, UBE2Q2P2, ZNF430, ZNF765, FDXACB1, C2orf92, RP11-483G21.3, MMS22L, PATE1,
TMPRSS11B, ZNF17, TBC1D29P, MTO1, BBIP1, ZNF566, LRRC19, NOL9, IFT38, KIAA1958, TAC4, RP5-859M6.1, CEACAM22P, ATP6V0A2, RBM48, CFAP107, ZNF544, POTEB, RP1-296G17.3, TCF23, RRN3P1, ZNF619, ZNF529, ZNF233, ZNF564,
GPAA1P2, ZNF616, DDX50P1, ARAP2, IDO2, CHRM5, LASP1NB, ZNF329, RP11-407P15.1, SNX29P2, LRRTM2, AFG2A, SMAD2, ABRAXAS1, DTWD2, ZNF14, DBR1, ZNF440, SMG1P4, ZFP82, TENT4B, NSUN4, RAD51D, CASP16P, AP4S1,
CEP41, RP11-722G7.1, IL12RB1, ZNF701, PSMG4, ZNF611, ZNF154, ZNF8, XRRA1, ZNF442, CA14, ZNF419, TVP23C, CFAP299, RP11-99A14.1, POU5F2, VSIG1, ZNF714, PPP1R27, EXOSC6, NANOGNB, DNAL1, RP11-177B4.1, CLNK, CEP164P1,
KCNA7, RPS6KA5, AC083899.1, HLA-L, FAM9B, SCAI, ZNF813, SPATA31E3P, TPT1P3, GFRAL, ZNF268, SLC9A7P1, INTS6, ZNF891, CENPL, GMEB1, CTD-2521M24.4, LRIG2, GEN1, RP11-1348G14.1, AK9, NAA25, IRAK1BP1, PPP6R2P1, C22orf39,
ZNF284, PABPC1P11, ZFP14, ANKRD45, KCNJ10, ZNF675, RP11-624J6.2, ZNF225, C3orf62, TIAM2, RP11-111M22.2, OLA1P3, THAP6, OR1AB1P, CEP76, TYRO3, AL138479.3, KIF6, USHBP1, CARF, ZNF562, KCNJ14, MED17, JMY, ZNF283,
ARIH2OS, ZNF530, ZNF708, TMEM116, IGLON5, MAPKAPK5, THOC5, HRH4, SAG, CTD-2245F17.3, ZNF563, CCNB3P1, TPM3P9, LRRC2, NRDE2, ZNF766, FOXL2NB, ZNF772, SPACA9, CHST12, MYL10, ZNF684, HEATR3, ANKRD44, B3GALNT2,
ZFP30, GTF2IP7, Z97634.3, SPATA33, METTL14, ZNF726, RP11-1281K21.2, ZNF605, ZRANB3, RP13-198D9.4, TRMT10B, HLA-T, NIM1K, FAAP24, LRRIQ1, RPLP0P2, PECR, MTND4P30, PCDHGA8, TOGARAM1, SNIP1, NME6, RGS17, AC007040.11, LDHAL6A,
LCTL, SCN3B, CEP135, MED15P1, EBLN2, NUP35, GOLGA8IP, ZNF44, TMEM192, EXO5, RP11-346I3.2, RINL, ZNF835, SPEF2, KCTD19, METTL6, PBX4, CTC-281F24.3, DNAI4, PHAX, RP11-345P4.6, ZNF396, NOS2P3, NPAP1, TUBGCP5,
PRKN, MOGAT3, PSPN, XKR5, APOC1P1, RP11-126O22.6, AC136289.1, ZFP37, C2orf69, ZNF90P1, OR7D2, ZNF99, UQCRHL, RP11-454F8.2, LRP2BP, KLHL8, CCDC162P, VTI1A, TMEM169, OR13D1, MAS1, XYLB, GABRB3, ZNF793, SMAD9,
RP11-381O7.3, NBPF17P, ZNF445, ZNF250, ZNF599, TCERG1L, SETD4, CYP20A1, FLVCR1, KCNV1, KLRD1, ZNF829, FOXB1, TOR1AIP2, NR4A2, CREG2, MYMK, ZNF568, POLN, ACTG1P9, MTFMT, RP11-15G8.1, TMEM266, TFAP4, AC110926.4,
PIGB, ABCB9, LHFPL5, RP11-401L13.4, GVQW1, ZNF124, GANC, RP11-182N22.7, CHRNA7, PINLYP, RP11-101K23.1, SYT5, NBPF12, YTHDC1, RP11-548H18.2, PUS10, TM2D1, PUS7L, ZMYM6, DGKH, ZNF962P, DNAJC24, GABRG3, ELF2, AFG1L

Transcription factor: ZNF551 (zinc finger protein 551)
